Organism: Homo sapiens
Source: singleCellBase
Tissue: Embryonic stem cells

Markers, PMID 29437159 (3):
Brn, RBPMS, THY1

Cell type: Ganglion cells, Embryonic stem cells
Subtypes: Human embryonic stem cell-derived retinal ganglion cells
Papers: Single cell RNA sequencing of stem cell-derived retinal ganglion cells
